# gjb6

Organism: Homo sapiens
Source: Harmonizome dataset GeneRIF Biological Term Annotations
Set type: biological term
Association: gene-biological term associations from literature-supported statements describing functions of genes
Measurement: association by literature curation

gap junction protein, beta 6, 30kDa. Gap junctions allow the transport of ions and metabolites between the cytoplasm of adjacent cells. They are formed by two hemichannels, made up of six connexin proteins assembled in groups. Each connexin protein has four transmembrane segments, two extracellular loops, a cytoplasmic loop formed between the two inner transmembrane segments, and the N- and C-terminus both being in the cytoplasm. The specificity of the gap junction is determined by which connexin proteins comprise the hemichannel. In the past, connexin protein names were based on their molecular weight, however the new nomenclature uses sequential numbers based on which form (alpha or beta) of the gap junction is present. This gene encodes one of the connexin proteins. Mutations in this gene have been found in some forms of deafness and in some families with hidrotic ectodermal dysplasia. [provided by RefSeq, Jul 2008] (NCBI Entrez Gene Database, 10804)

Genes (5):
GJA1, GJB2, GJB3, GJB6, POU3F4
